Organism: Homo sapiens
Source: Gene Ontology annotations
Aspect: biological process
Evidence codes: IBA biological aspect of ancestor

Genes annotated directly (1):
- FBXO45 (F-box protein 45): involved in, IBA

GO term: synapse assembly involved in innervation
The assembly of a synapse within a target tissue in which a nerve is invading.
Identifier: GO:0060386
Synonyms: synapse biogenesis involved in innervation; synaptogenesis involved in innervation
Parent terms: is a synapse assembly; part of innervation
